# photoreceptor cell of Bolwig organ

Organism: Drosophila melanogaster
Source: Alliance of Genome Resources curated wild-type expression

Photoreceptor cell that is part of a Bolwig's organ. Unlike the photoreceptors of the adult eye, eyelet and ocellus, these photoreceptors do not contain rhabdomeres, but instead have apical surfaces which are folded into numerous horizontal microtubule-containing microvillar-like processes (Green et al., 1993; Hartenstein et al., 2019). These processes are variable in length, diameter and spacing, but align approximately along a ventro-anterior to dorso-posterior axis relative to the body and do not branch (Hartenstein et al., 2019). There are around 12 of these cells per hemisphere and their axons enter the brain ventrolaterally via the Bolwig nerve and terminate in the larval optic neuropil (Larderet et al., 2017). There are two mutually exclusive subtypes, expressing Rh5 or Rh6, both of which are cholinergic and are capable of entraining the molecular clock by light (Keene et al., 2011).

Genes expressed here (10):
- so (sine oculis): (larval stage, in situ reporter) PMID:17785526
- elav (embryonic lethal abnormal vision): (larval stage, immunohistochemistry) PMID:17785526; (dorsal closure stage, immunohistochemistry) PMID:17785526; 6 more
- Rh5 (Rhodopsin 5): (wandering third instar larval stage, in situ reporter) PMID:16168982
- chp (chaoptin): (larval stage, immunohistochemistry) PMID:17785526; (embryonic stage 17, immunohistochemistry) PMID:17785526
- salm (spalt major): (embryonic stage 17, immunohistochemistry) PMID:17785526; (embryonic stage 14, immunohistochemistry) PMID:17785526; 3 more
- oc (ocelliless): (larval stage, immunohistochemistry) PMID:17785526
- svp (seven up): (embryonic stage 16, immunohistochemistry) PMID:17785526; (embryonic stage 14, immunohistochemistry) PMID:17785526; 3 more
- Fas2 (Fasciclin 2): (dorsal closure stage, immunohistochemistry) PMID:17785526; (embryonic stage 16, immunohistochemistry) PMID:17785526; 5 more
- Kr (Kruppel): (dorsal closure stage, immunohistochemistry) PMID:17785526; (embryonic stage 12, immunohistochemistry) PMID:17785526; 7 more
- Rh6 (Rhodopsin 6): (wandering third instar larval stage, in situ reporter) PMID:16168982

Further genes annotated to more specific terms (3):
- ChAT (Choline acetyltransferase)
- trp (transient receptor potential)
- trpl (transient receptor potential-like)

Identifier: FBbt:00007253
Synonyms: larval photoreceptor neuron; larval PRC; photoreceptor cell of Bolwig's organ
Parent terms: is a light-sensitive neuron; is a sensory organ cell; is a larval cholinergic neuron; is a embryonic/larval sensory neuron; is a larval PNS neuron
Child terms with annotated genes: Rh5 photoreceptor of Bolwig organ (3); Rh6 photoreceptor of Bolwig organ (5)
